Organism: Homo sapiens
Source: MSigDB 2026.2.Hs, GO biological process

Members (112):
ABCA1, ABCA2, ABCA5, ABCB11, ABCD1, ABCG1, ABCG4, ABCG5, ABCG8, ACOX1, ACSM1, ACSM3, AKR1C1, ANGPTL3, APOA1, APOA2, APOA4, APOA5, APOB, APOC2, APOC3, APOE, APOM, CAV1, CAV3,
CD24, CES1, CETP, CNBP, CYP39A1, CYP7A1, CYP7B1, DCTN1, DGAT2, DISP3, EHD1, EPHX2, FABP3, FGFR4, FURIN, GPHRA, GPHRB, GPIHBP1, GRAMD1B, HDAC9, HNF4A, HSDL2, IL18, INSIG1, LAMTOR1,
LCAT, LDAH, LDLR, LDLRAP1, LIMA1, LIPC, LIPG, LPL, LRP5, MALL, MED13, MINAR2, MIR128-1, MIR132, MIR144, MIR148A, MIR182, MIR185, MIR19B1, MIR208A, MIR27B, MIR302A, MIR30C1, MIR33B, MIR34A,
MIR590, MTTP, MYLIP, NEGR1, NFE2L1, NPC1, NPC1L1, NPC2, NR1D1, NR1H2, NR1H3, NR1H4, OSBPL1A, PCSK5, PCSK9, PLA2G10, PLA2G12B, PLPP6, PNLIP, PNLIPRP1, PNLIPRP2, PNLIPRP3, RAB18, RAB7A, RALY,
RILP, RORA, SCARB1, SIRT1, SOAT1, SOAT2, TMEM97, TSKU, TSPO, TTC39B, VAPA, XBP1

Set: GOBP_STEROL_HOMEOSTASIS
sterol homeostasis
Exact source: GO:0055092
